negative regulation of protein-containing complex assembly
Macaca mulatta, Gene Ontology annotations

Any process that stops, prevents, or reduces the frequency, rate or extent of protein complex assembly.

Identifier: GO:0031333
Synonyms: down regulation of protein complex assembly; down-regulation of protein complex assembly; downregulation of protein complex assembly
Parent terms: is a regulation of protein-containing complex assembly; is a negative regulation of cellular component organization
Regulates: negatively regulates protein-containing complex assembly
Child terms with annotated genes: negative regulation of RNA polymerase II transcription preinitiation complex assembly (1); negative regulation of protein polymerization (48); negative regulation of protein oligomerization (2); negative regulation of integrin activation (2); negative regulation of SNARE complex assembly (2); negative regulation of AIM2 inflammasome complex assembly (1); negative regulation of non-canonical inflammasome complex assembly (1); negative regulation of NLRP3 inflammasome complex assembly (13); negative regulation of death-inducing signaling complex assembly (1); negative regulation of VCP-NPL4-UFD1 AAA ATPase complex assembly (1); negative regulation of Wnt-Frizzled-LRP5/6 complex assembly (1); negative regulation of shelterin complex assembly (1); negative regulation of beta-catenin-TCF complex assembly (2)
Aspect: biological process
Evidence codes: IEA electronic annotation

Genes annotated directly: involved in, IEA (22):
- SRC (SRC proto-oncogene, non-receptor tyrosine kinase)
- HDAC6 (histone deacetylase 6)
- EP300 (E1A binding protein p300)
- HSF1 (heat shock transcription factor 1)
- PEX5 (peroxisomal biogenesis factor 5)
- TFIP11 (tuftelin interacting protein 11)
- NOP53 (NOP53 ribosome biogenesis factor)
- DDX3X (DEAD-box helicase 3 X-linked)
- CRYAB (crystallin alpha B)
- CDC42 (cell division cycle 42)
- RIOK3 (RIO kinase 3)
- IFT54 (intraflagellar transport 54)
- TMC8 (transmembrane channel like 8)
- GSK3B (glycogen synthase kinase 3 beta)
- SOST (sclerostin)
- CLU (clusterin)
- AIDA (axin interactor, dorsalization associated)
- RAF1 (Raf-1 proto-oncogene, serine/threonine kinase)
- SVIP (small VCP interacting protein)
- PRKCZ (protein kinase C zeta)
- ULK1 (unc-51 like autophagy activating kinase 1)
- SORL1 (sortilin related receptor 1)

Further genes annotated to more specific terms (74):
- ABHD17A (abhydrolase domain containing 17A, depalmitoylase)
- ABHD8 (abhydrolase domain containing 8)
- ADD1 (adducin 1)
- ADD2 (adducin 2)
- ADD3 (adducin 3)
- ANKRD27 (ankyrin repeat domain 27)
- ARFGEF1 (ADP ribosylation factor guanine nucleotide exchange factor 1)
- AVIL (advillin)
- CAPG (capping actin protein, gelsolin like)
- CAPZA1 (capping actin protein of muscle Z-line subunit alpha 1)
- CAPZA2 (capping actin protein of muscle Z-line subunit alpha 2)
- CAPZA3 (capping actin protein of muscle Z-line subunit alpha 3)
- CAPZB (capping actin protein of muscle Z-line subunit beta)
- CDH5 (cadherin 5)
- CLIP3 (CAP-Gly domain containing linker protein 3)
- CPTP (ceramide-1-phosphate transfer protein)
- CYRIB (CYFIP related Rac1 interactor B)
- DACT1 (dishevelled binding antagonist of beta catenin 1)
- DKK1 (dickkopf WNT signaling pathway inhibitor 1)
- EPS8 (EGFR pathway substrate 8, signaling adaptor)
- FAM120A (family with sequence similarity 120 member A)
- FBXL2 (F-box and leucine rich repeat protein 2)
- FLII (FLII actin remodeling protein)
- GSN (gelsolin)
- HIP1 (huntingtin interacting protein 1)
- HIP1R (huntingtin interacting protein 1 related)
- HSPA8 (heat shock protein family A (Hsp70) member 8)
- INPP5J (inositol polyphosphate-5-phosphatase J)
- JAM3 (junctional adhesion molecule 3)
- JMJD6 (jumonji domain containing 6, arginine demethylase and lysine hydroxylase)
- KANK1 (KN motif and ankyrin repeat domains 1)
- KANK2 (KN motif and ankyrin repeat domains 2)
- KANK3 (KN motif and ankyrin repeat domains 3)
- KANK4 (KN motif and ankyrin repeat domains 4)
- LMOD1 (leiomodin 1)
- LMOD2 (leiomodin 2)
- LMOD3 (leiomodin 3)
- LOC695267 (supervillin)
- MAPRE1 (microtubule associated protein RP/EB family member 1)
- MEFV (MEFV innate immunity regulator, pyrin)
- MYADM (myeloid associated differentiation marker)
- NLRC3 (NLR family CARD domain containing 3)
- OGT (O-linked N-acetylglucosamine (GlcNAc) transferase)
- PARK7 (Parkinsonism associated deglycase)
- PRKCD (protein kinase C delta)
- PRRT2 (proline rich transmembrane protein 2)
- PTGER4 (prostaglandin E receptor 4)
- PYDC2 (pyrin domain containing 2)
- SCIN (scinderin)
- SLIT2 (slit guidance ligand 2)
- SNCA (synuclein alpha)
- SOX9 (SRY-box transcription factor 9)
- SSH1 (slingshot protein phosphatase 1)
- SSH2 (slingshot protein phosphatase 2)
- SSH3 (slingshot protein phosphatase 3)
- STMN2 (stathmin 2)
- TBCD (tubulin folding cofactor D)
- THRA (thyroid hormone receptor alpha)
- TLR9 (toll like receptor 9)
- TMOD1 (tropomodulin 1)
- TMOD2 (tropomodulin 2)
- TMOD3 (tropomodulin 3)
- TMOD4 (tropomodulin 4)
- TREM2 (triggering receptor expressed on myeloid cells 2)
- TRIM11 (tripartite motif containing 11)
- TRIM65 (tripartite motif containing 65)
- TUBB4A (tubulin beta 4A class IVa)
- TWF1 (twinfilin actin binding protein 1)
- TWF2 (twinfilin actin binding protein 2)
- VIL1 (villin 1)
- VILL (villin like)
- ZDHHC12 (zinc finger DHHC-type palmitoyltransferase 12)
- ZNF827 (zinc finger protein 827)
- ZNFX1 (zinc finger NFX1-type containing 1)
